Organism: Bos taurus
Source: Gene Ontology annotations
Aspect: biological process
Evidence codes: ISS sequence or structural similarity

Genes annotated directly (1):
- VAMP2 (vesicle associated membrane protein 2): involved in, ISS

Further genes annotated to more specific terms (1):
- KCNRG

GO term: regulation of delayed rectifier potassium channel activity
Any process that modulates the frequency, rate or extent of delayed rectifier potassium channel activity.
Identifier: GO:1902259
Parent terms: is a regulation of transmembrane transporter activity
Child terms with annotated genes: negative regulation of delayed rectifier potassium channel activity (1)
